Structure: interstitial cell precursor
Species: Drosophila melanogaster
Database: Alliance of Genome Resources curated wild-type expression
Description: A large basophilic cell that is a precursor of the larval midgut interstitial cells. These cells delaminate from the tip of the posterior midgut primordium during stage 11 to form the midgut interstitial cell primordium. They intercalate back into the midgut epithelium towards the end of stage 14.
Identifier: FBbt:00000446
Synonyms: ICP; large basophilic midgut cell
Parent terms: is a developing embryonic structure; is a somatic precursor cell; is a somatic cell of embryonic/larval midgut primordium; part of midgut interstitial cell primordium

Genes expressed here (1):
- Pdp1 (PAR-domain protein 1): (embryonic stage 14, immunohistochemistry) PMID:10926776
